Gene set: uxt
Species: Homo sapiens
Database: Harmonizome dataset GeneRIF Biological Term Annotations
Description: ubiquitously-expressed, prefoldin-like chaperone. The protein encoded by this gene functions as a cofactor that modulates androgen receptor-dependent transcription, and also plays a critical role in tumor necrosis factor-induced apoptosis. Expression of this gene may play a role in tumorigenesis. Alternatively spliced transcript variants encoding multiple isoforms have been observed for this gene. [provided by RefSeq, Nov 2011] (NCBI Entrez Gene Database, 8409)
Set type: biological term
Association: gene-biological term associations from literature-supported statements describing functions of genes
Measurement: association by literature curation

Genes (5):
KDM6A UXT SARM1 NFKB1 ALS2
